protein N-terminal-serine acetyltransferase activity
Xenopus tropicalis, Gene Ontology annotations

Catalysis of the reaction: acetyl-CoA + N-terminal L-seryl-[protein] = CoA + H+ + N-terminal Nalpha-acetyl-L-seryl-[protein].

Identifier: GO:1990189
Synonyms: peptide-serine-alpha-N-acetyltransferase activity
Parent terms: is a protein-N-terminal amino-acid acetyltransferase activity
Aspect: molecular function
Evidence codes: IBA biological aspect of ancestor; IEA electronic annotation

Genes annotated directly (2):
- naa10 (N(alpha)-acetyltransferase 10, NatA catalytic subunit): enables, IBA
- naa40 (N(alpha)-acetyltransferase 40, NatD catalytic subunit): enables, IEA; IBA
